Tuberculosis, Meningeal
Homo sapiens, DisGeNET, all sources

UMLS: C0041318
Class: Disease or Syndrome

Score 0.1 to 0.3 (3):
CSF2, LAMC2, BBS9

Score below 0.1, mostly text-mined (65):
ADA, LTA4H, MMP9, IFNG, TLR2, RHOF, RNF34, MT1JP, NCAPG2, CRP, IL1B, IL10, IL13, TNF, TIRAP, NAT2, ADSL, AGRP, ALOX5, CAMP, CAT, CSF3, ESR1, GC, CFH,
HPD, IL2, IL4, IL6, CXCL8, IL12B, IL17A, CXCL10, INS, MMP2, MUC5AC, NCAM1, SAA1, SAA2, CCL1, CCL2, CCL3, SPN, TIMP1, TIMP2, TRC-GCA24-1, TTR, VDR, VEGFA, BECN1,
CCN6, ARTN, GDF15, SMUG1, AGO2, DLL1, CD274, RMC1, VSX1, TLR9, ZNF410, C1QTNF4, THEMIS, MIR29A, SIGLEC14
